Phenotype: resistance to chemicals: increased (undecane)
Species: Saccharomyces cerevisiae S288C
Database: Saccharomyces Genome Database phenotype annotations
Parent terms: is a resistance to chemicals: increased

Genes whose perturbation gives this phenotype (6):
- PDR10 (ATP-binding cassette multidrug transporter PDR10): overexpression, classical genetics PMID:23523622
- PIR1 (beta-1,3-glucan linked protein): overexpression, classical genetics PMID:23523622
- PRY3 (Pry3p): overexpression, classical genetics PMID:23523622
- SNQ2 (ATP-binding cassette transporter SNQ2): overexpression, classical genetics PMID:23523622
- WSC3 (Wsc3p): overexpression, classical genetics PMID:23523622
- YNL190W (uncharacterized protein): overexpression, classical genetics PMID:23523622
